Regulator: Zfp263 (zinc finger protein 263)
Species: Mus musculus
Database: RegNetwork

Targets (3):
Dlx4, Nkx2-3, Zfp768
